regulation of nucleotide-binding oligomerization domain containing signaling pathway (GO:0070424)
Mus musculus, miEAA, GO Annotations indirect mature

microRNAs (6):
- mmu-let-7b-5p
- mmu-miR-149-5p
- mmu-miR-24-3p
- mmu-miR-362-5p
- mmu-miR-875-3p
- mmu-miR-875-5p
